Set: PMC2862089 F1
Species: Homo sapiens
Database: Enrichr library PFOCR Pathways 2023
Study: PMC2862089
Set type: genes read from a pathway figure of a published paper
Resource: https://pfocr.wikipathways.org/

Genes (9):
- IRS1 (insulin receptor substrate 1)
- IRS2 (insulin receptor substrate 2)
- MTOR (mechanistic target of rapamycin kinase)
- PDK1 (pyruvate dehydrogenase kinase 1)
- RHEB (Ras homolog, mTORC1 binding)
- RICTOR (RPTOR independent companion of MTOR complex 2)
- RIN1 (Ras and Rab interactor 1)
- TSC1 (TSC complex subunit 1)
- TSC2 (TSC complex subunit 2)
